Organism: Homo sapiens
Source: Harmonizome dataset PFOCR Pathway Figure Associations 2024
Set type: pathway
Association: protein-pathway associations extracted from figures in published literature
Measurement: association by literature curation

Genes (8):
FEN1, MPG, OGG1, PARP1, PCNA, POLB, UNG, XRCC1

Set: PMC2787666__F1
Base excision repair (BER) pathway (Pathway Figure Optical Character Recognition, )
Study: PMC2787666
Link: https://pfocr.wikipathways.org/figures/PMC2787666__F1.html
